Organism: Homo sapiens
Source: Gene Ontology annotations
Aspect: molecular function
Evidence codes: IBA biological aspect of ancestor; IDA direct assay; IEA electronic annotation; IPI physical interaction; ISS sequence or structural similarity; NAS non-traceable author statement; TAS traceable author statement

Genes annotated directly (10):
- ATF2 (activating transcription factor 2): enables, IDA PMID:19861239
- ATF4 (activating transcription factor 4): enables, ISS; IEA
- CREB3: enables, IDA PMID:9271389
- CREM: enables, NAS PMID:8206879
- CRTC1 (CREB regulated transcription coactivator 1): enables, IDA PMID:14536081; IEA; IBA
- CRTC2 (CREB regulated transcription coactivator 2): enables, IEA; IBA
- CRTC3 (CREB regulated transcription coactivator 3): enables, IEA; IBA
- DAPK3 (death associated protein kinase 3): enables, TAS (has input ATF4) PMID:14685163
- DDIT3 (DNA damage inducible transcript 3): enables, IPI with ATF4 (part of negative regulation of transcription by RNA polymerase II) PMID:11478948; ISS; IEA
- SIK1 (salt inducible kinase 1): enables, ISS; IEA

GO term: cAMP response element binding protein binding
Binding to a cAMP response element binding protein (a CREB protein).
Identifier: GO:0008140
Synonyms: 3',5' cAMP response element binding protein binding; 3',5'-cAMP response element binding protein binding; adenosine 3',5'-cyclophosphate response element binding protein binding; CREB binding; cyclic AMP response element binding protein binding
Parent terms: is a DNA-binding transcription factor binding
